# aortic valve hypertrophy

Organism: Mus musculus
Source: Mouse Genome Informatics, Mammalian Phenotype annotations of single-gene genotypes

increase in the bulk size of the aortic valve due to cell enlargement

Genes whose perturbation gives this phenotype (1):
- Adam17 (a disintegrin and metallopeptidase domain 17): Adam17<woe>/Adam17<woe> PMID:20194968

Identifier: MP:0031569
Synonyms: aortic semi-lunar valve hypertrophy; aortic semilunar valve hypertrophy; hypertrophic aortic valve; left arterial valve hypertrophy; left semi-lunar valve hypertrophy; left semilunar valve hypertrophy
Parent terms: is a enlarged aortic valve
